Organism: Drosophila melanogaster
Source: Gene Ontology annotations
Aspect: biological process
Evidence codes: IEA electronic annotation; IMP mutant phenotype; ISS sequence or structural similarity

Genes annotated directly (3):
- Smn (survival motor neuron): involved in, IMP PMID:12783845; IMP PMID:23063130; IMP PMID:23063131
- Rab3GAP1 (RAB3 GTPase activating protein subunit 1): involved in, ISS
- nAChRalpha7 (nicotinic Acetylcholine Receptor alpha7): involved in, IMP PMID:16494528; IEA

Genes annotated directly: involved in, IEA (19):
- alka (alkaliphile)
- CG6927 (uncharacterized protein)
- GluClalpha (Glutamate-gated chloride channel subunit alpha)
- Grd (Glycine receptor)
- HisCl1 (Histamine-gated chloride channel subunit 1)
- nAChRalpha1 (nicotinic Acetylcholine Receptor alpha1)
- nAChRalpha2 (nicotinic Acetylcholine Receptor alpha2)
- nAChRalpha3 (nicotinic Acetylcholine Receptor alpha3)
- nAChRalpha4 (nicotinic Acetylcholine Receptor alpha4)
- nAChRalpha5 (nicotinic Acetylcholine Receptor alpha5)
- nAChRalpha6 (nicotinic Acetylcholine Receptor alpha6)
- nAChRbeta1 (nicotinic Acetylcholine Receptor beta1)
- nAChRbeta2 (nicotinic Acetylcholine Receptor beta2)
- nAChRbeta3 (nicotinic Acetylcholine Receptor beta3)
- NtR (NtR)
- ort (ora transientless)
- pHCl-1 (pH-sensitive chloride channel 1)
- pHCl-2 (pH-sensitive chloride channel 2)
- SecCl (Secretory chloride channel)

GO term: excitatory postsynaptic potential
A process that leads to a temporary increase in postsynaptic potential due to the flow of positively charged ions into the postsynaptic cell. The flow of ions that causes an EPSP is an excitatory postsynaptic current (EPSC) and makes it easier for the neuron to fire an action potential.
Identifier: GO:0060079
Synonyms: regulation of excitatory post-synaptic membrane potential
Parent terms: is a regulation of postsynaptic membrane potential; part of chemical synaptic transmission, postsynaptic
